Organism: Homo sapiens
Source: ChEA3 tissue library, heart
Content: genes co-expressed with the factor in samples of this tissue

Co-expressed genes (300):
VRTN, L1TD1, FOXA3, GABRQ, CRIPTO, ZIC3, FOXH1, ZFP42, TMEM125, EPHX3, GLDC, USP44, EPHA1, AP1M2, KDF1, DRAXIN, KRTCAP3, TMEM132D, ADGRG5, LHFPL4, GUCA1A, SYT6, FOXI3, CBLC, TERT,
SEPHS1, CYP2S1, CARMIL2, SYN3, RP11-759L5.2, KCNK5, DPPA2, CRYGEP, CRABP1, RPSAP28, SEMA6A, CALB1, GNG4, LARGE2, FGF19, FGF4, MAD2L2, FAM220CP, KIF5A, CARMIL3, PMAIP1, NCAN, C19orf84, PHC1, FGFR4,
EEF1A1P17, RP11-214N15.5, DNMT3B, RPSAP11, RP11-166J22.1, RCC2, PDZD4, RP11-389O22.4, NMU, RP11-388B24.4, ETV4, RP11-538P18.1, CLDN3, CPNE9, GPR143, RPL10L, RPS23P7, ZDHHC22, SLC7A3, RP11-307I14.2, FAM120A2P, FA2H, RP11-640N20.6, LIN28A, CLDN6,
AC104131.1, POU5F1, HTR3A, VASH2, MATK, ORC1, SOX2, MAGEA4, HMGB3, PRSS8, KCNQ2, CKMT1A, CRYBG2, CDCA5, CD24, LEFTY1, GABRA5, RP11-240B13.2, NANOGP8, RPL4P3, SALL2, RP11-229A12.2, RP3-406A7.1, PHF21B, KLHDC7A,
ZNF589, RP11-369G6.2, ECEL1, CTB-85P21.1, CAMKV, GRHL3, NKAIN1, RP11-543B16.2, CRYGD, NUTM1, CHEK2, SULT4A1, DAZL, KRT8P5, KCNG3, CRIPTO3, RP11-204K16.1, SELENOV, CFAP95, C13orf42, HHLA1, NUDT10, RHOV, LSR, RPS15AP25,
ESRP2, FRAT2, SALL3, EEF1A1P15, DPEP3, RP11-126D17.1, POTEKP, RP11-104D3.2, FOXB1, CRB3, ZSCAN10, LPAR2, CTD-2061E19.1, TOP1MT, AC104076.2, FBL, KLK8, PIM2, PALM3, PABPC1L2B, EEF1A1P27, P2RX2, HTR2C, RP11-28P17.3, CLDN7,
TEX19, RP11-343B5.1, CLN8, PCSK9, RNASEH2A, AC068137.13, VSTM2B, GRB7, CKMT1B, UBBP1, ALPG, RP11-440K22.1, FCHO1, AUNIP, CTC-458A3.1, CNMD, NLRP2, RP11-44N17.1, PAK1, UTF1, NLRP7, RPL7AP38, C2CD4C, KIF5C, MFSD6L,
SINHCAF, PKMYT1, MEIOB, HES3, AC114755.4, RP11-347C18.1, PRKCG, RASAL1, AC108039.1, MAP7, DBNDD1, RP11-147K6.2, FBXO2, ECEL1P1, TUBB8, NANOGP2, ESRP1, CENPH, PIPOX, ARHGEF16, SPINT1, PLAAT5, RP11-313E4.1, SALL4, HMGA1P6,
TSGA10IP, TUBB8P7, RPS4XP21, TUBB8B, AC006445.6, PSRC1, SNRPA, DENND1C, LOC102724560, RPS6KA1, RPL34P33, FZD7, RIT2, CELSR3, GAPDHP65, RPS8P3, RAD54L, RP11-481K9.4, SCGB3A2, CDC20, TERF1, GAPDHP29, RMI2, PTPRZ1, ALDOAP2,
RP3-486I3.4, KLK13, RPL18P13, CLIC1P1, HRH3, HSP90AB1, HTR1D, C1QL2, RP11-490K7.1, TCERG1L, ZNF398, ZNF581, RPL39L, FBXL16, CORO2A, RPL7P5, NELL2, KDM2B, RAB39A, TESMIN, AEN, DPPA5, RPS15AP9, RP1-182O16.1, RP11-296A18.5,
AC016577.1, UBBP4, TMEFF1, ZIC2, RP11-864N7.2, RP11-109P14.8, ACTL6B, FAM131B, PNPLA5, NPM1P50, ABRACL, GPC2, LMTK3, GAPDHP44, SERPINB9, TAFA5, RND2, RPRM, PIF1, CAPG, TTLL6, MT1G, AC006539.2, CHGA, GAPDHP63,
RP6-24A23.6, RPL10P1, EIF4E1B, RP4-803A2.1, DISP3, AF131215.1, TUBB4A, SKA3, SLC4A11, RBM46, AC092569.2, ASS1P6, RPL17P51, ACTBP2, ABHD12B, EGR4, UNC5A, C1orf94, ZNF296, RP11-356M20.1, RP5-1155K23.4, GDPD2, KREMEN2, ZDHHC19, MEF2B

Transcription factor: NKX1-2 (NK1 homeobox 2)
